Disease: neurodevelopmental disorder with midbrain and hindbrain malformations
Species: Drosophila melanogaster
Database: Alliance of Genome Resources disease annotations
Description: A syndromic intellectual disability characterized by mild microcephaly, midbrain-hindbrain malformations, decreased reflexes, impaired fine motor movements, and variable dysmorphic features that has material basis in homozygous mutation in the ARHGEF2 gene on chromosome 1q22.
Identifier: DOID:0080312
Synonyms: ARHGEF2-RELATED CONDITION; NEDMHM
Parent terms: is a autosomal recessive disease; is a syndromic intellectual disability; is a Nervous System Malformations
Evidence codes: IEA electronic annotation

Associated genes (1):
- cyst (cysts): implicated via orthology, IEA based on ARHGEF2 (Hsa), Arhgef2 (Mmu)
